Organism: Homo sapiens
Source: miEAA, miRWalk GO mature

microRNAs (15):
- hsa-miR-125b-5p
- hsa-miR-214-3p
- hsa-miR-137-3p
- hsa-miR-25-3p
- hsa-miR-335-5p
- hsa-miR-135b-5p
- hsa-miR-145-5p
- hsa-miR-107
- hsa-miR-124-3p
- hsa-miR-130a-3p
- hsa-miR-10b-5p
- hsa-miR-128-3p
- hsa-miR-103a-3p
- hsa-miR-30b-5p
- hsa-miR-26b-5p

microRNA set: GO0045415 negative regulation of interleukin 8 biosynthetic process
